Organism: Arabidopsis thaliana
Source: Gene Ontology annotations
Aspect: cellular component
Evidence codes: IBA biological aspect of ancestor; IEA electronic annotation

Genes annotated directly (3):
- AT2G07695 (Cytochrome C oxidase subunit II-like, transmembrane domain-containing protein): part of, IBA
- At2g07695: part of, IBA
- cox2 (cytochrome c oxidase subunit 2): part of, IBA

Genes annotated directly: part of, IEA (4):
AT1G32710, AT4G28060, COX6B, AT5G57815

Genes annotated directly: part of, IEA; IBA (4):
- AT1G52710 (Rubredoxin-like superfamily protein)
- cox1 (cytochrome c oxidase subunit 1)
- AT3G15640 (Rubredoxin-like superfamily protein)
- AT1G80230 (Rubredoxin-like superfamily protein)

GO term: respiratory chain complex IV
A part of the respiratory chain, containing the 13 polypeptide subunits of cytochrome c oxidase, including cytochrome a and cytochrome a3. Catalyzes the oxidation of reduced cytochrome c by dioxygen (O2).
Identifier: GO:0045277
Synonyms: cytochrome c oxidase complex
Parent terms: is a cytochrome complex; is a respiratory chain complex; is a transmembrane transporter complex; is a oxidoreductase complex
